Gene list: PMC3005023__F1
Species: Homo sapiens
Database: Harmonizome dataset PFOCR Pathway Figure Associations 2023
Description: Hypoxia and hypoxia-inducible factors (HIFs): master regulators of metastasis (Pathway Figure Optical Character Recognition, )
Study: PMC3005023
Link: https://pfocr.wikipathways.org/figures/PMC3005023__F1.html
Set type: pathway

Genes (36):
- ADM (adrenomedullin)
- ANGPT1 (angiopoietin 1)
- ANGPT2 (angiopoietin 2)
- ANGPT4 (angiopoietin 4)
- ANGPTL4 (angiopoietin like 4)
- CCN2 (cellular communication network factor 2)
- CTSD (cathepsin D)
- CUL2 (cullin 2)
- CXCR4 (C-X-C motif chemokine receptor 4)
- DLK1 (delta like non-canonical Notch ligand 1)
- DUSP1 (dual specificity phosphatase 1)
- EPO (erythropoietin)
- FGF3 (fibroblast growth factor 3)
- GAPDH (glyceraldehyde-3-phosphate dehydrogenase)
- HK1 (hexokinase 1)
- HK2 (hexokinase 2)
- IGF2 (insulin like growth factor 2)
- IGFBP2 (insulin like growth factor binding protein 2)
- IL6 (interleukin 6)
- LDHA (lactate dehydrogenase A)
- LOX (lysyl oxidase)
- MET (MET proto-oncogene, receptor tyrosine kinase)
- NOS2 (nitric oxide synthase 2)
- NOTCH1 (notch receptor 1)
- PFKL (phosphofructokinase, liver type)
- PGF (placental growth factor)
- PGK1 (phosphoglycerate kinase 1)
- PKM (pyruvate kinase M1/2)
- RBX1 (ring-box 1)
- TCF3 (transcription factor 3)
- TGFA (transforming growth factor alpha)
- TWIST1 (twist family bHLH transcription factor 1)
- VEGFA (vascular endothelial growth factor A)
- VHL (von Hippel-Lindau tumor suppressor)
- ZEB1 (zinc finger E-box binding homeobox 1)
- ZEB2 (zinc finger E-box binding homeobox 2)
